erythropoietin receptor binding
Xenopus tropicalis, Gene Ontology annotations

Binding to an erythropoietin receptor.

Identifier: GO:0005128
Parent terms: is a cytokine receptor binding
Aspect: molecular function
Evidence codes: IBA biological aspect of ancestor; IEA electronic annotation

Genes annotated directly (1):
- epo (erythropoietin): enables, IEA; IBA
